# TFAP2B (transcription factor AP-2 beta)

Organism: Homo sapiens
Source: DoRothEA, low-confidence levels D and E
Confidence scale: A (highest, curated) to E (lowest, predicted from motifs or co-expression)

Confidence E, negative mode of regulation (1):
- ADIPOQ (adiponectin, C1Q and collagen domain containing)

Confidence E, positive mode of regulation (795):
A2ML1, ABCA12, ABCF1, ABHD14B, ABHD17A, ABR, ACACA, ACADVL, ACP7, ACTB, ACTN4, ADAM11, ADAMTS14, ADAMTS18, ADAMTSL5, ADCY1, ADCYAP1R1, ADD1, ADGRB3, ADH7, ADTRP, AHNAK, AIPL1, AJAP1, AK5,
ALDH1A2, ALX4, ANK1, ANKH, ANKRD53, ANXA11, ANXA8, ANXA8L1, APC2, APCDD1, APIP, APLP1, AQP2, ARHGAP40, ARHGEF16, ARID3A, ARPC4, ARPC4-TTLL3, ASNS, ASPNAT, ATP10A, ATP2B2, ATP2C2, ATP5F1C, ATP5PD,
ATP7A, ATXN2, AURKAIP1, B4GALNT1, B4GALNT3, BACE2, BAD, BCKDHA, BEND6, BEST3, BHLHA9, BHMT2, BLMH, BLOC1S6, BNC1, BNC2, BTBD1, BTK, C11orf58, C15orf61, C1orf50, C1QB, C21orf91, C2CD4C, C5orf46,
C5orf67, C9orf72, CACHD1, CADM4, CALM1, CALML3, CALML5, CAPN12, CAPN15, CAPN3, CAPRIN1, CAPZB, CARD10, CASKIN1, CASP14, CASZ1, CAV3, CBX7, CBX8, CCDC40, CCDC7, CCDC73, CCDC88A, CCK, CCNF,
CCNG2, CD82, CD8B, CDC16, CDC42BPG, CDCA7L, CDHR5, CDK11A, CDK11B, CECR2, CENPS-CORT, CEP112, CHD7, CHKB, CHRM1, CHRNA7, CIAO3, CLCA2, CLCA4, CLDND2, CLUH, CNOT11, CNTN2, COL18A1, COL22A1,
COL5A2, COL6A5, COQ7, CPNE5, CPNE8, CRHR1, CRHR2, CRLF3, CRYAB, CSK, CSN3, CST9L, CTDSP1, CTDSP2, CTDSPL, CTSL, CUEDC1, CX3CR1, CXCL1, CXXC5, CYP46A1, DALRD3, DAO, DAPK2, DDR1,
DDX3X, DEDD2, DLG4, DLGAP4, DLX4, DMGDH, DNAAF9, DNAJB5, DOC2B, DPAGT1, DRD1, DSG3, DST, DVL1, E2F2, E2F4, EDNRA, EFHD2, EFNA2, EHBP1L1, EIF2AK4, EIF4G2, ELAPOR1, ENHO, ENO2,
EPB41L1, ERBB2, ERBB3, ERC1, ERCC2, ERGIC1, ESRP1, EXOC3L2, EXOSC5, FAAP20, FADS1, FADS3, FAM107A, FAM169A, FAM178B, FAM25A, FAR1, FAS, FBL, FBXL16, FBXO10, FBXO15, FBXO32, FBXO45, FECH,
FGF11, FGF16, FGF4, FGFR1, FGFRL1, FKBP2, FLII, FOXA1, FOXN1, FOXP1, FREY1, FZR1, GAA, GABRQ, GALNT2, GAREM2, GARIN5B, GARRE1, GAS7, GATA1, GATA2, GCN1, GDNF, GFRA3, GH2,
GJB1, GJB6, GJC2, GLDN, GNA12, GNA15, GNAI2, GOLGA4, GOLIM4, GPR108, GPR137, GPR153, GPR4, GPR62, GPR63, GPR87, GPRC5A, GPRC5B, GPSM3, GPX4, GRAMD2A, GRAMD4, GRB10, GRHL2, GRHL3,
GRIN2C, GRK3, GRK4, GSR, GSTT2B, GUCD1, GYS1, HBA1, HBA2, HDAC11, HDAC6, HIC1, HIPK3, HIVEP3, HLA-F, HLCS, HMGXB3, HNRNPA3, HNRNPUL2, HOXA13, HOXC11, HOXC13, HSF2BP, HSF4, HSH2D,
HSPG2, IBA57, IDI1, IFT140, IGFL1, IKBIP, IL17RE, IL23A, IMPDH1, INPP5A, INPP5F, IQSEC2, IRAK2, IRX3, IRX4, IRX5, IRX6, ITGA5, ITGB1, ITIH4, ITPKA, ITSN1, JADE2, JDP2, KANK3,
KATNIP, KCNAB2, KCNE5, KCNH3, KCNIP4, KCNMA1, KCNMB4, KCNQ5, KDF1, KDM2A, KIF4A, KISS1R, KLF3, KLF6, KLF8, KLHL17, KLHL26, KLK11, KLK7, KLK8, KLRG2, KMT2A, KPRP, KRT1, KRT15,
KRT17, KRT19, KRT31, KRT33A, KRT33B, KRT5, KRT74, KRT75, KRT8, KRT80, KRT82, KRTAP1-1, KRTCAP3, KXD1, LAIR1, LARGE2, LCE2D, LCE3D, LCNL1, LDAH, LDLRAD2, LDLRAD4, LELP1, LETM1, LGALS7B,
LHX3, LHX8, LIFR, LIG3, LILRA6, LILRB3, LIPE, LLGL1, LMO1, LMTK3, LOXHD1, LRP10, LRRC10B, LRRN1, LTBP3, LY6D, LYPD2, LYPD6B, LYSMD2, LZIC, MACROD1, MAFK, MAG, MAGEA1, MAP2K3,
MAP4K2, MAP4K5, MAP7D2, MAPK4, MAPKBP1, MAPRE3, MARCHF11, MARCHF9, MARVELD3, MAU2, MCOLN3, MEF2A, MIB2, MITF, MLLT1, MLX, MMP11, MOCS2, MORF4L1, MPST, MRPL38, MRPL51, MRPS6, MSH6, MSL1,
MSLN, MSMO1, MSRB3, MT4, MTSS2, MUC15, MYADM, MYRF, MYSM1, MYT1L, NADK2, NCAPD2, NCCRP1, NCF4, NCKIPSD, NCLN, NCR3LG1, NDRG2, NDST1, NDUFAF3, NECTIN4, NFATC3, NFATC4, NFE2, NFIC,
NHLRC4, NKAIN1, NKX3-2, NKX6-3, NMNAT1, NOC2L, NOL4, NOL4L, NOP14, NOTCH4, NPAS2, NPY, NR2C2, NR2F6, NR4A3, NRP2, NT5DC1, NT5DC3, NTN3, NTNG1, OCLN, ONECUT2, OPA3, OPCML, ORAI3,
ORC6, OSBP2, OTOP2, OTOP3, OXA1L, P2RY2, P3H1, PABPC4, PADI3, PADI4, PALD1, PALM, PALS1, PAPLN, PAX2, PAX3, PBK, PCBP4, PCDH9, PCOTH, PCSK2, PCSK4, PDCL2, PDE4A, PDIA6,
PDXK, PDZD11, PDZD2, PDZD9, PER3, PERM1, PFAS, PGGHG, PGLYRP3, PGLYRP4, PGPEP1, PHC2, PHF21B, PHLDB2, PI4K2A, PIGH, PIGQ, PIGY, PIK3R2, PIWIL4, PKHD1, PKM, PKP2, PLA2G4B, PLA2G4F,
PLB1, PLCD1, PLCZ1, PLEKHA8, PLEKHB1, PLEKHG4, PLEKHG6, PLEKHM1, PLXNB2, PLXNC1, PNP, PNPLA5, POLD1, POLK, POLR3D, POLRMT, POR, PPARA, PPFIA4, PPIF, PPIL2, PPM1E, PPM1N, PPP1R12C, PPP1R14B,
PRDM2, PREB, PRICKLE1, PRICKLE3, PRKACA, PRKACB, PRMT8, PRRC2C, PRRG4, PTAFR, PTBP1, PTDSS2, PTF1A, PTGDS, PTH, PTH2, PTMA, PTTG1IP, PUM3, PYROXD2, RAB34, RAB36, RAB3B, RAD23A, RAET1L,
RAMP3, RAPSN, RARG, RASEF, RASSF3, RASSF4, RAVER2, RBM24, RBM38, RBMY1F, RBPJ, RDH10, REEP6, REST, RGCC, RGMA, RGS11, RHBDF1, RHOT2, RIMS4, RIOX1, RIPOR1, RIT2, RNF2, RNF223,
RNF24, RPL7, RPS2, RRM2B, RRP1B, RTBDN, RTN4R, RUVBL2, RYR1, SACK1B, SACK1F, SARM1, SASH3, SBF2, SBSN, SCARB1, SCNN1G, SCYL1, SDC3, SEC16A, SEL1L3, SEPTIN9, SERGEF, SERPINA11, SERPINB11,
SERPINB12, SERPINB4, SERPINB5, SERPINB7, SERTAD4, SETBP1, SFN, SGK1, SGK2, SH2D3A, SH3BP1, SH3KBP1, SHB, SHKBP1, SHROOM2, SHROOM3, SHTN1, SIGLEC9, SIK1, SIX2, SKI, SLC15A3, SLC17A5, SLC17A7, SLC19A1,
SLC20A2, SLC25A25, SLC35B2, SLC35E4, SLC39A5, SLC47A1, SLC4A4, SLC5A3, SLC66A3, SLC67A1, SLC6A13, SLCO1B1, SLCO4A1, SLFN5, SMAD6, SMAD7, SMCR8, SMIM19, SMIM24, SNN, SNRPD3, SOCS7, SORBS3, SOX21, SOX6,
SPATA32, SPATC1, SPATS1, SPDYE3, SPDYE6, SPIN1, SPMAP2, SPMIP9, SPRR1A, SPRR1B, SPRR2B, SPRR4, SPRYD4, SRD5A1, SRSF4, SSBP3, SSH3, SSPOP, ST6GAL1, STARD8, STATH, STC2, STIM1, STMN1, STRIP1,
STRN4, STX16, SUGP1, SUN1, SV2C, SYNE1, SYT8, TACR2, TADA2A, TBC1D16, TBC1D17, TBL1X, TCERG1L, TDRKH, TEAD2, TENT5B, TEX2, TFAP2A, TFAP2C, TFAP4, TFEB, TH, TIE1, TIFA, TIGD6,
TIMM21, TLCD3A, TLE2, TLNRD1, TM7SF2, TMC6, TMEM114, TMEM120A, TMEM176A, TMEM178A, TMEM201, TMEM26, TMEM52, TMEM54, TMOD2, TMPRSS11F, TNK1, TNNI3, TNS1, TOP3A, TOX2, TP73, TPGS1, TPM1, TPMT,
TPTE2, TRAPPC14, TRIM28, TRIM29, TRMT1, TRNP1, TRPC4AP, TRPM5, TSEN34, TSPAN9, TSSK3, TTC39A, TTC6, TTC7A, TTC9C, TTLL12, TTYH1, TXNL4A, TXNRD1, UBE2I, UBE3C, UBE4B, UCN2, UGT1A7, UMOD,
UNC93A, UNCX, UPK3A, UQCRH, USH1G, USP31, USP43, USP44, USP7, VCL, VEGFB, VMA12, VPS35, VRK2, WAS, WASHC1, WDR1, WDR37, WDR53, WDR81, WDR83, WFDC5, WTAP, WWC2, WWC3,
XPO6, ZBTB22, ZC4H2, ZDHHC23, ZEB1, ZFYVE27, ZMYM2, ZMYM5, ZNF232, ZNF324B, ZNF334, ZNF384, ZNF385A, ZNF469, ZNF526, ZNF560, ZNF583, ZNF653, ZPBP, ZSCAN21
